RO0319318-000
Homo sapiens, Probes & Drugs

Targets (5):
- GSK3A (glycogen synthase kinase 3 alpha): inhibitor; biochemical pActivity 6.21
- TBK1 (TANK binding kinase 1): biochemical pActivity 6.01
- GSK3B (glycogen synthase kinase 3 beta): inhibitor; biochemical pActivity 6.34
- PRKCB (protein kinase C beta): biochemical pActivity 4.57
- PRKCG (protein kinase C gamma): biochemical pActivity 4.57
